Disease: type II complement component 8 deficiency
Species: Homo sapiens
Database: GenCC gene-disease validity submissions
Identifier: MONDO:0013421

Genes (1):
- C8B (complement C8 beta chain): moderate (autosomal recessive, Ambry Genetics); strong (autosomal recessive, Labcorp Genetics (formerly Invitae)) PMID:7594510 PMID:8098723
